TFAP2B (Homo sapiens): relations recorded in curated interaction databases

TFAP2B interacts with AK4 (BioGRID) [PMID 33961781]; AURKA (BioGRID) [PMID 28218735]; CCL11 (IntAct) [PMID 33179750]; CCL27 (IntAct) [PMID 33179750]; CCL4 (IntAct) [PMID 33179750]; CCL4L1 (IntAct) [PMID 33179750]; CCL4L2 (IntAct) [PMID 33179750]; CITED1 (BioGRID) [PMID 11744733]; CITED2 (IntAct/BioGRID) [PMID 11744733, 12586840]; CITED4 (BioGRID/HPRD) [PMID 11744733]; CREBBP (BioGRID) [PMID 25294805]; CSF2 (IntAct) [PMID 33179750]; EIF5A2 (BioGRID) [PMID 33961781]; ESR2 (BioGRID) [PMID 29509190]; H2AC6 (IntAct/HPRD) [PMID 16169070]; IL12B (IntAct) [PMID 33179750]; IL15 (IntAct) [PMID 33179750]; IL17B (IntAct) [PMID 33179750]; IL18 (IntAct) [PMID 33179750]; IL20 (IntAct) [PMID 33179750]; IL22 (IntAct) [PMID 33179750]; IL3 (IntAct) [PMID 33179750]; IL37 (IntAct) [PMID 33179750]; KAT5 (IntAct) [PMID 32814053]; KCTD1 (BioGRID) [PMID 19115315].
TFAP2B interacts with KLHL20 (BioGRID) [PMID 33961781]; LMO3 (IntAct) [PMID 32814053]; LZTR1 (IntAct/BioGRID) [PMID 20211142]; MEGF10 (BioGRID) [PMID 17643423]; MYC (HPRD) [PMID 7729426]; MYCN (BioGRID) [PMID 35013218]; PPBP (IntAct) [PMID 33179750]; SETDB1 (IntAct) [PMID 32814053]; SSBP4 (IntAct/BioGRID) [PMID 20211142]; SYT4 (HPRD) [PMID 7993622]; TFAP2A (BioGRID) [PMID 18843039, 33961781]; TFAP2D (BioGRID) [PMID 33961781]; TNF (IntAct) [PMID 33179750]; TNFSF9 (IntAct) [PMID 33179750]; TP53 (BioGRID) [PMID 21556774]; UBE2I (IntAct/BioGRID/HPRD) [PMID 12072434]; VPS11 (IntAct/HPRD) [PMID 16169070]; YEATS4 (BioGRID/HPRD) [PMID 16698963]; YWHAG (IntAct) [PMID 32814053].